Organism: Homo sapiens
Source: miEAA, GO Annotations indirect mature

microRNAs (78):
hsa-let-7d-5p, hsa-miR-1193, hsa-miR-1199-5p, hsa-miR-1207-5p, hsa-miR-1224-3p, hsa-miR-1225-3p, hsa-miR-1233-3p, hsa-miR-1233-5p, hsa-miR-1260a, hsa-miR-1260b, hsa-miR-1273h-5p, hsa-miR-1290, hsa-miR-133a-3p, hsa-miR-149-3p, hsa-miR-155-5p, hsa-miR-18a-5p, hsa-miR-18b-5p, hsa-miR-1915-5p, hsa-miR-20a-5p, hsa-miR-221-3p, hsa-miR-224-5p, hsa-miR-2392, hsa-miR-30b-3p, hsa-miR-3124-3p, hsa-miR-3161,
hsa-miR-3165, hsa-miR-3167, hsa-miR-324-5p, hsa-miR-331-3p, hsa-miR-3605-5p, hsa-miR-3658, hsa-miR-3665, hsa-miR-3689a-3p, hsa-miR-3689b-3p, hsa-miR-3689c, hsa-miR-4273, hsa-miR-4303, hsa-miR-4433a-5p, hsa-miR-4523, hsa-miR-4663, hsa-miR-4728-5p, hsa-miR-4735-3p, hsa-miR-4736, hsa-miR-4763-3p, hsa-miR-502-5p, hsa-miR-503-5p, hsa-miR-5186, hsa-miR-5197-3p, hsa-miR-5197-5p, hsa-miR-548ac,
hsa-miR-548at-3p, hsa-miR-548ay-3p, hsa-miR-548bb-3p, hsa-miR-548d-3p, hsa-miR-548h-3p, hsa-miR-548z, hsa-miR-580-3p, hsa-miR-580-5p, hsa-miR-599, hsa-miR-628-5p, hsa-miR-668-3p, hsa-miR-670-3p, hsa-miR-6751-3p, hsa-miR-6778-5p, hsa-miR-6779-5p, hsa-miR-6780a-5p, hsa-miR-6785-5p, hsa-miR-6799-5p, hsa-miR-6841-3p, hsa-miR-6883-5p, hsa-miR-6894-5p, hsa-miR-7106-5p, hsa-miR-7150, hsa-miR-7160-5p, hsa-miR-8056,
hsa-miR-8077, hsa-miR-876-5p, hsa-miR-93-3p

microRNA set: protein-transporting ATPase activity (GO:0015450)
